ZCCHC13 (Homo sapiens): relations recorded in curated interaction databases

ZCCHC13 interacts with ATXN1 (IntAct/BioGRID) [PMID 16713569]; GUCD1 (IntAct/BioGRID) [PMID 32296183]; SIAH1 (IntAct/BioGRID) [PMID 25416956]; SNRPA (IntAct/BioGRID) [PMID 32296183]; ZNF250 (IntAct/BioGRID) [PMID 32296183]; ZNF648 (IntAct/BioGRID) [PMID 32296183].